Gene set: PMC3889255 F1
Species: Homo sapiens
Database: Enrichr library PFOCR Pathways 2023
Study: PMC3889255
Set type: genes read from a pathway figure of a published paper
Resource: https://pfocr.wikipathways.org/

Genes (36):
- ARRB1 (arrestin beta 1)
- ARRB2 (arrestin beta 2)
- BCL2 (BCL2 apoptosis regulator)
- BRAF (B-Raf proto-oncogene, serine/threonine kinase)
- CRH (corticotropin releasing hormone)
- CRHR2 (corticotropin releasing hormone receptor 2)
- ECE1 (endothelin converting enzyme 1)
- FOS (Fos proto-oncogene, AP-1 transcription factor subunit)
- FOSB (FosB proto-oncogene, AP-1 transcription factor subunit)
- FOSL2 (FOS like 2, AP-1 transcription factor subunit)
- GNA11 (G protein subunit alpha 11)
- GNAI2 (G protein subunit alpha i2)
- GNAO1 (G protein subunit alpha o1)
- GNAZ (G protein subunit alpha z)
- GNB1 (G protein subunit beta 1)
- JUN (Jun proto-oncogene, AP-1 transcription factor subunit)
- JUNB (JunB proto-oncogene, AP-1 transcription factor subunit)
- JUND (JunD proto-oncogene, AP-1 transcription factor subunit)
- MAP2K1 (mitogen-activated protein kinase kinase 1)
- MAPK3 (mitogen-activated protein kinase 3)
- NFKB1 (nuclear factor kappa B subunit 1)
- NFKBIA (NFKB inhibitor alpha)
- NOS3 (nitric oxide synthase 3)
- NR4A1 (nuclear receptor subfamily 4 group A member 1)
- PARP1 (poly(ADP-ribose) polymerase 1)
- PLCG1 (phospholipase C gamma 1)
- PLCG2 (phospholipase C gamma 2)
- POMC (proopiomelanocortin)
- PRKCA (protein kinase C alpha)
- PRKCE (protein kinase C epsilon)
- RELA (RELA proto-oncogene, NF-kB subunit)
- RHOA (ras homolog family member A)
- STAR (steroidogenic acute regulatory protein)
- TCF4 (transcription factor 4)
- TEX19 (testis expressed 19)
- TFAP2A (transcription factor AP-2 alpha)
